Organism: Homo sapiens
Source: Gene Ontology annotations
Aspect: biological process
Evidence codes: IEA electronic annotation

Genes annotated directly (1):
- CACNG2 (calcium voltage-gated channel auxiliary subunit gamma 2): involved in, IEA

GO term: positive regulation of protein localization to basolateral plasma membrane
Any process that activates or increases the frequency, rate or extent of protein localization to basolateral plasma membrane.
Identifier: GO:1904510
Synonyms: positive regulation of protein localisation in basolateral plasma membrane; positive regulation of protein localisation to basolateral plasma membrane; positive regulation of protein localization in basolateral plasma membrane; up regulation of protein localisation in basolateral plasma membrane; up regulation of protein localisation to basolateral plasma membrane; up regulation of protein localization in basolateral plasma membrane
Parent terms: is a positive regulation of protein localization to cell periphery; is a regulation of protein localization to basolateral plasma membrane; is a positive regulation of protein localization to membrane
Regulates: positively regulates protein localization to basolateral plasma membrane
